Organism: Gallus gallus
Source: Gene Ontology annotations
Aspect: cellular component
Evidence codes: IBA biological aspect of ancestor; IEA electronic annotation; ISS sequence or structural similarity

Genes annotated directly (9):
- ZFYVE27 (zinc finger FYVE-type containing 27): is active in, IBA | part of, IEA | located in, ISS
- LNPK (lunapark, ER junction formation factor): is active in, IBA | located in, IEA
- RNF41 (ring finger protein 41): is active in, IBA | located in, IEA
- REEP2 (receptor accessory protein 2): is active in, IBA
- PARP6 (poly(ADP-ribose) polymerase family member 6): is active in, IBA
- PARP16 (poly(ADP-ribose) polymerase family member 16): is active in, IBA | located in, IEA
- ARL6IP1 (ADP ribosylation factor like GTPase 6 interacting protein 1): is active in, IBA; IEA
- PARP8 (poly(ADP-ribose) polymerase family member 8): is active in, IBA
- RAB10 (RAB10, member RAS oncogene family): located in, IEA; ISS

Further genes annotated to more specific terms (3):
C2CD2L, ASPH, ATL2

GO term: endoplasmic reticulum tubular network
A subcompartment of the endoplasmic reticulum consisting of tubules having membranes with high curvature in cross-section.
Identifier: GO:0071782
Synonyms: ER tubular network
Parent terms: is a endoplasmic reticulum subcompartment
Child terms with annotated genes: cortical endoplasmic reticulum (2); endoplasmic reticulum tubular network membrane (2)
